negative regulation of membrane protein ectodomain proteolysis
Rattus norvegicus, Gene Ontology annotations

Any process that stops, prevents, or reduces the frequency, rate or extent of membrane protein ectodomain proteolysis.

Identifier: GO:0051045
Synonyms: down regulation of membrane protein ectodomain proteolysis; down-regulation of membrane protein ectodomain proteolysis; downregulation of membrane protein ectodomain proteolysis
Parent terms: is a negative regulation of protein catabolic process; is a negative regulation of proteolysis; is a regulation of membrane protein ectodomain proteolysis
Regulates: negatively regulates membrane protein ectodomain proteolysis
Aspect: biological process
Evidence codes: IBA biological aspect of ancestor; IEA electronic annotation; ISO sequence orthology; ISS sequence or structural similarity

Genes annotated directly (7):
- Il10 (interleukin 10): involved in, ISS; IEA; ISO
- Lrig2 (leucine-rich repeats and immunoglobulin-like domains 2): acts upstream of or within, ISO
- Ptpn3 (protein tyrosine phosphatase, non-receptor type 3): involved in, ISO
- Timp1 (TIMP metallopeptidase inhibitor 1): involved in, IBA; IEA; ISO
- Timp2 (TIMP metallopeptidase inhibitor 2): involved in, IBA
- Timp3 (TIMP metallopeptidase inhibitor 3): involved in, IBA; ISO
- Timp4 (TIMP metallopeptidase inhibitor 4): involved in, IBA
